bract development
Arabidopsis thaliana, Gene Ontology annotations

The process whose specific outcome is the progression of the bract over time, from its formation to the mature structure. A bract is a leaf, usually different in form from the foliage leaves, subtending a flower or inflorescence.

Identifier: GO:0010432
Parent terms: is a phyllome development
Child terms with annotated genes: bract morphogenesis (3)
Aspect: biological process
Evidence codes: IGI genetic interaction; IMP mutant phenotype

Genes annotated directly (1):
- PUCHI (Integrase-type DNA-binding superfamily protein): acts upstream of or within, IGI with BOP2, BOP1 PMID:19482972; IMP PMID:19482972

Further genes annotated to more specific terms (3):
- BOP1 (Ankyrin repeat family protein / BTB/POZ domain-containing protein)
- BOP2 (Ankyrin repeat family protein / BTB/POZ domain-containing protein)
- HB51 (homeobox 51)
